GO term: nucleotide-sugar transmembrane transporter activity
Species: Macaca mulatta
Database: Gene Ontology annotations
Description: Enables the transfer of a nucleotide-sugar from one side of a membrane to the other. A nucleotide-sugar is any nucleotide in which the distal phosphoric residue of a nucleoside 5'-diphosphate is in glycosidic linkage with a monosaccharide or monosaccharide derivative.
Identifier: GO:0005338
Parent terms: is a organophosphate ester transmembrane transporter activity; is a nucleobase-containing compound transmembrane transporter activity; is a carbohydrate derivative transmembrane transporter activity
Child terms with annotated genes: pyrimidine nucleotide-sugar transmembrane transporter activity (11); purine nucleotide-sugar transmembrane transporter activity (2)
Aspect: molecular function
Evidence codes: IBA biological aspect of ancestor; IEA electronic annotation

Genes annotated directly (2):
- SLC35E3 (solute carrier family 35 member E3): enables, IBA
- SLC35D2 (solute carrier family 35 member D2): enables, IEA

Further genes annotated to more specific terms (11):
SLC35G6, SLC35B4, SLC35A2, SLC35A1, SLC35D1, SLC35A4, SLC35C1, SLC35D4, SLC35D3, SLC35A5, SLC35A3
